Organism: Homo sapiens
Source: miEAA, GO Annotations indirect mature

microRNAs (162):
hsa-miR-106a-5p, hsa-miR-106b-5p, hsa-miR-1250-3p, hsa-miR-125a-3p, hsa-miR-1287-5p, hsa-miR-129-5p, hsa-miR-1290, hsa-miR-1292-5p, hsa-miR-130a-3p, hsa-miR-130b-3p, hsa-miR-130b-5p, hsa-miR-134-5p, hsa-miR-1468-3p, hsa-miR-150-5p, hsa-miR-151a-5p, hsa-miR-153-5p, hsa-miR-17-5p, hsa-miR-181b-2-3p, hsa-miR-181b-3p, hsa-miR-186-3p, hsa-miR-1976, hsa-miR-19a-3p, hsa-miR-19b-3p, hsa-miR-200a-5p, hsa-miR-200b-5p,
hsa-miR-203b-3p, hsa-miR-204-3p, hsa-miR-20a-5p, hsa-miR-20b-5p, hsa-miR-2113, hsa-miR-214-5p, hsa-miR-24-3p, hsa-miR-26a-1-3p, hsa-miR-26a-2-3p, hsa-miR-296-3p, hsa-miR-29a-5p, hsa-miR-301a-3p, hsa-miR-301b-3p, hsa-miR-3074-5p, hsa-miR-3118, hsa-miR-3119, hsa-miR-3135b, hsa-miR-3149, hsa-miR-3164, hsa-miR-3165, hsa-miR-3167, hsa-miR-3187-3p, hsa-miR-3191-5p, hsa-miR-3192-5p, hsa-miR-3202,
hsa-miR-326, hsa-miR-330-5p, hsa-miR-335-5p, hsa-miR-3663-5p, hsa-miR-3666, hsa-miR-3675-3p, hsa-miR-376c-3p, hsa-miR-378a-5p, hsa-miR-383-3p, hsa-miR-3934-5p, hsa-miR-4284, hsa-miR-4295, hsa-miR-4314, hsa-miR-4420, hsa-miR-4434, hsa-miR-4435, hsa-miR-4471, hsa-miR-4482-3p, hsa-miR-4516, hsa-miR-4531, hsa-miR-4533, hsa-miR-454-3p, hsa-miR-4635, hsa-miR-4646-5p, hsa-miR-4680-5p,
hsa-miR-4684-5p, hsa-miR-4688, hsa-miR-4691-5p, hsa-miR-4701-5p, hsa-miR-4753-3p, hsa-miR-4755-3p, hsa-miR-4768-5p, hsa-miR-4789-3p, hsa-miR-4790-3p, hsa-miR-4802-3p, hsa-miR-5004-3p, hsa-miR-501-3p, hsa-miR-5010-3p, hsa-miR-502-3p, hsa-miR-518c-5p, hsa-miR-519a-3p, hsa-miR-519b-3p, hsa-miR-519c-3p, hsa-miR-519d-3p, hsa-miR-526b-3p, hsa-miR-548ae-3p, hsa-miR-548ah-3p, hsa-miR-548aj-3p, hsa-miR-548aj-5p, hsa-miR-548am-3p,
hsa-miR-548aq-3p, hsa-miR-548aw, hsa-miR-548az-5p, hsa-miR-548c-3p, hsa-miR-548f-5p, hsa-miR-548g-5p, hsa-miR-548j-3p, hsa-miR-548s, hsa-miR-548t-5p, hsa-miR-548x-3p, hsa-miR-548x-5p, hsa-miR-5680, hsa-miR-5693, hsa-miR-5695, hsa-miR-5703, hsa-miR-588, hsa-miR-593-3p, hsa-miR-6079, hsa-miR-6131, hsa-miR-619-5p, hsa-miR-627-5p, hsa-miR-640, hsa-miR-6506-5p, hsa-miR-651-3p, hsa-miR-6514-3p,
hsa-miR-653-3p, hsa-miR-671-5p, hsa-miR-6743-5p, hsa-miR-6747-3p, hsa-miR-6759-3p, hsa-miR-6764-3p, hsa-miR-6771-3p, hsa-miR-6790-3p, hsa-miR-6792-3p, hsa-miR-6808-3p, hsa-miR-6809-3p, hsa-miR-6811-3p, hsa-miR-6817-3p, hsa-miR-6820-3p, hsa-miR-6821-3p, hsa-miR-6824-3p, hsa-miR-6828-5p, hsa-miR-6833-3p, hsa-miR-6845-3p, hsa-miR-6847-3p, hsa-miR-6873-3p, hsa-miR-6880-5p, hsa-miR-7110-3p, hsa-miR-7152-5p, hsa-miR-7158-3p,
hsa-miR-7159-3p, hsa-miR-758-3p, hsa-miR-764, hsa-miR-767-5p, hsa-miR-7850-5p, hsa-miR-7977, hsa-miR-8059, hsa-miR-8070, hsa-miR-8071, hsa-miR-876-5p, hsa-miR-924, hsa-miR-93-5p

microRNA set: heart formation (GO:0060914)
